neuron projection terminus (GO:0044306)
Homo sapiens, miEAA, GO Annotations indirect mature

microRNAs (167):
hsa-let-7b-5p, hsa-let-7e-5p, hsa-miR-1-3p, hsa-miR-100-5p, hsa-miR-106b-5p, hsa-miR-10a-5p, hsa-miR-1207-5p, hsa-miR-1229-5p, hsa-miR-124-3p, hsa-miR-1262, hsa-miR-1273h-5p, hsa-miR-1293, hsa-miR-1304-3p, hsa-miR-1304-5p, hsa-miR-1306-5p, hsa-miR-1343-3p, hsa-miR-141-5p, hsa-miR-147a, hsa-miR-148b-3p, hsa-miR-149-3p, hsa-miR-155-5p, hsa-miR-16-5p, hsa-miR-17-5p, hsa-miR-1827, hsa-miR-183-5p,
hsa-miR-186-3p, hsa-miR-186-5p, hsa-miR-18a-3p, hsa-miR-18a-5p, hsa-miR-18b-5p, hsa-miR-1910-3p, hsa-miR-192-5p, hsa-miR-193a-3p, hsa-miR-193b-3p, hsa-miR-197-5p, hsa-miR-19a-5p, hsa-miR-19b-1-5p, hsa-miR-19b-2-5p, hsa-miR-205-5p, hsa-miR-2052, hsa-miR-206, hsa-miR-20a-5p, hsa-miR-20b-5p, hsa-miR-21-5p, hsa-miR-211-3p, hsa-miR-2113, hsa-miR-215-5p, hsa-miR-223-5p, hsa-miR-2276-3p, hsa-miR-23a-5p,
hsa-miR-23b-5p, hsa-miR-24-3p, hsa-miR-2467-3p, hsa-miR-26b-5p, hsa-miR-297, hsa-miR-302a-5p, hsa-miR-30b-3p, hsa-miR-31-5p, hsa-miR-3132, hsa-miR-3174, hsa-miR-3192-5p, hsa-miR-320a-3p, hsa-miR-335-5p, hsa-miR-34a-5p, hsa-miR-34c-3p, hsa-miR-3612, hsa-miR-3613-3p, hsa-miR-3614-5p, hsa-miR-363-5p, hsa-miR-3679-3p, hsa-miR-3689a-3p, hsa-miR-3689b-3p, hsa-miR-3689c, hsa-miR-375-3p, hsa-miR-377-5p,
hsa-miR-3973, hsa-miR-4257, hsa-miR-4287, hsa-miR-4297, hsa-miR-4446-5p, hsa-miR-4455, hsa-miR-4483, hsa-miR-449b-3p, hsa-miR-4514, hsa-miR-452-3p, hsa-miR-4524a-3p, hsa-miR-4524b-3p, hsa-miR-455-3p, hsa-miR-4668-5p, hsa-miR-4685-3p, hsa-miR-4690-5p, hsa-miR-4692, hsa-miR-4695-3p, hsa-miR-4701-3p, hsa-miR-4728-5p, hsa-miR-4763-3p, hsa-miR-4802-3p, hsa-miR-490-3p, hsa-miR-490-5p, hsa-miR-494-3p,
hsa-miR-5010-3p, hsa-miR-511-3p, hsa-miR-519a-3p, hsa-miR-519b-3p, hsa-miR-519c-3p, hsa-miR-519d-3p, hsa-miR-520g-3p, hsa-miR-520h, hsa-miR-532-5p, hsa-miR-550b-2-5p, hsa-miR-5581-5p, hsa-miR-561-3p, hsa-miR-567, hsa-miR-5702, hsa-miR-574-5p, hsa-miR-6086, hsa-miR-627-3p, hsa-miR-6499-3p, hsa-miR-650, hsa-miR-6500-3p, hsa-miR-6511a-5p, hsa-miR-6516-5p, hsa-miR-660-3p, hsa-miR-6736-3p, hsa-miR-6736-5p,
hsa-miR-6741-5p, hsa-miR-6742-3p, hsa-miR-6745, hsa-miR-6756-5p, hsa-miR-6765-5p, hsa-miR-6766-5p, hsa-miR-6769a-5p, hsa-miR-6769b-5p, hsa-miR-6779-5p, hsa-miR-6780a-5p, hsa-miR-6783-3p, hsa-miR-6783-5p, hsa-miR-6785-5p, hsa-miR-6793-3p, hsa-miR-6799-5p, hsa-miR-6808-5p, hsa-miR-6818-5p, hsa-miR-6824-5p, hsa-miR-6832-3p, hsa-miR-6852-5p, hsa-miR-6867-5p, hsa-miR-6883-5p, hsa-miR-6890-3p, hsa-miR-6891-3p, hsa-miR-6893-5p,
hsa-miR-7106-5p, hsa-miR-769-5p, hsa-miR-7845-5p, hsa-miR-7851-3p, hsa-miR-8055, hsa-miR-8064, hsa-miR-8068, hsa-miR-8485, hsa-miR-9-3p, hsa-miR-92a-1-5p, hsa-miR-93-3p, hsa-miR-93-5p, hsa-miR-937-5p, hsa-miR-939-3p, hsa-miR-940, hsa-miR-942-3p, hsa-miR-96-5p
